Organism: Danio rerio
Source: Alliance of Genome Resources disease annotations
Evidence codes: IEA electronic annotation

Associated genes (1):
- dnaaf4 (dynein axonemal assembly factor 4): implicated via orthology, IEA based on DNAAF4 (Hsa), Dnaaf4 (Mmu)

Disease: primary ciliary dyskinesia 25
A primary ciliary dyskinesia that is characterized by autosomal recessive inheritance with inner and outer dynein arm defect, recurrent upper and lower airway disease, bronchiectasis, decreased fertility and variable occurence of laterality defects and has material basis in homozygous or compound heterozygous mutation in the DYX1C1 gene on chromosome 15q21.
Identifier: DOID:0110615
Synonyms: CILD25; primary ciliary dyskinesia 25, with or without situs inversus
Parent terms: is a primary ciliary dyskinesia
